Organism: Mus musculus
Source: Enrichr library Allen Brain Atlas
Set type: genes expressed above or below the brain average in a brain structure
Resource: http://www.brain-map.org/

Up-regulated or higher (424):
Abcg2, Accs, Acot12, Actbl2, Adamts18, Adh7, Adm, Adrb2, Agr2, Ahsg, Aif1l, Akr1b10, Aldh18a1, Aldh1l2, Alg14, Amacr, Amhr2, Ano1, Aox1, Aqp7, Arf6, Arg1, Arhgap4, Arl6, Armcx3,
Art4, Aspn, Atg10, Atp6v0a4, Atp7b, Avp, Baiap2l1, Bcl2l10, Bcl3, Birc3, Bloc1s1, Bloc1s3, Bmp10, Bnipl, Boll, Bpifa2, Btc, Btn1a1, C10ORF10, C11ORF84, C11ORF85, C19ORF25, C1ORF174, C2, C2cd4a,
C3ar1, C6ORF165, C6ORF211, Camp, Card11, Carf, Catsperg2, Cav1, Ccn5, Ccnb1, Ccnb3, Ccrl2, Cct6b, Cd200r1, Cd209a, Cd226, Cd300c, Cd320, Cd38, Cd3g, Cd5, Cd53, Cd74, Cd79b, Cd93,
Cdcp1, Cdk15, Cdk20, Cep192, Cgn, Chst3, Cisd2, Cldn22, Cln3, Cmtm7, Cmtm8, Cnga2, Cnot6, Cpa1, Cpsf4l, Cpvl, Creb3l2, Crip1, Cripto, Crtap, Cst7, Scp2, Cuzd1, Cwc15, Cxcl13,
Cyp1b1, Cyp26a1, D2hgdh, Dcaf17, Dcbld1, Dcxr, Ddit4l, Degs2, Dennd10, Dhrs7c, Dnajc5g, Dnase2a, Dpagt1, Dpm3, Dppa4, Dram1, Dusp19, Dusp23, Dydc1, E2f2, Eaf2, Ebf2, Efemp1, Efhd1, Emg1,
Emp3, Eng, Enox2, Enpp3, Eppin, Epo, Ermp1, Ern1, Ezh2, Fancc, Fank1, Fastkd5, Fbxo32, Fbxw10, Fcgr2b, Fezf1, Fgd6, Fign, Frg1, Fzd6, G3bp1, G6pc1, Gc, Gbp4, Gli1,
Gmds, Gnb1l, Gnmt, Gpat2, Gpatch2, Grap2, Gsta3, Gtf3c5, Hacl1, Hand1, Haus4, Heatr6, Hemgn, Hfm1, HIST1H2BI, Hk2, Hlcs, Hnf1a, Hnf4a, Hsd17b2, Htr3b, Iapp, Icam1, Icam4, Icos,
Ifi35, Ifit1bl2, Ifit2, Ifrd2, Igbp1, Ikzf1, Il17b, Il18bp, Immp2l, Insl5, Ints9, Itgal, Itgb7, Jarid2, Jmjd8, Jpt2, Kcnj16, KIAA0355, Kiss1r, Klk10, Klkb1, Krt14, Lad1, Lair1, Lap3,
Lat, Lgals2, Lgals4, Lipm, Litaf, Lmbr1l, Lmo1, LOC81691, Loxl2, Lpar6, Lrrc26, Lrrc42, Lrtm1, Lsm1, Lsm2, Ly86, Macrod1, Magohb, Magt1, Marveld2, Matn1, Mcm4, Mfng, Mis18bp1, Mlana,
Mmp13, Mmp3, Mgat1, Mpg, Pip, Mtfr1, Mtmr10, Muc13, Mustn1, Myl12b, Myl6b, Nadsyn1, Nanos1, Nat1, Nek2, Nek5, Neurl2, Neurog3, Nfkbid, Nfu1, Nipsnap3a, Nlrc3, Nog, Nphs2, Nr1h3,
Nr2e1, Tec, Nrap, Ntrk1, Ntsr2, Nudcd2, Nudt1, Nupr1, Ocm, Oplah, Or10v1, OR13C8, Or13g1, Otp, Otx1, Oxt, Pacrgl, Pafah2, Pah, Papolb, Pard6g, Pcdhb14, Pcdhb2, Pcsk1, Pde6a,
Pdgfd, Pdia2, Peli3, Pigf, Ggt1, Pik3c2a, Pla2g4b, Plb1, Plekhf1, Plpp2, Plscr1, Plxnc1, Pmch, Pnpla2, Pof1b, Pola1, Pold3, Polr2c, Pot1a, Pou2af1, Ppef1, Prpsap1, Prss23, Ptgr1, Ptpn6,
Pygl, Qpct, Rab39a, Rabl3, Ralgps2, Rasip1, Rbl1, Rbmx2, REG1A, Reg4, Rgmb, Rhbg, Rhebl1, Rnase13, Rnase4, Rpap2, Rps13, Rptn, Rtkn2, Rubcnl, Rwdd2b, Sack1b, Samhd1, Sass6, Saxo1,
Scara5, Cd36, Sec31b, Senp1, Serp1, Setdb2, Wbp4, Sft2d2, Sftpc, Sfxn1, Sh3tc2, Shroom1, Skic3, Slamf9, Slc13a1, Slc17a2, Slc22a1, Slc22a12, SLC22A24, Slc24a1, Slc25a24, Slc25a32, Slc25a34, Slc2a5, Slc38a11,
Slc38a7, Slc39a2, Slc44a4, Slc47a1, Slc4a1, Slc5a11, Slc5a2, Slc67a1, Slc6a18, SLCO1A2, Smpd2, Snip1, Sox17, Spata16, Spata9, Spz1, Stambpl1, Stat5b, Steap3, Stk11ip, Tada2a, Tap1, Tasp1, Tcf21, Tek,
Tent5a, Tes, Tex28, Thbs1, Thnsl2, Tigd2, Tlr6, Tmed1, Tmem101, Tmem106a, Tmem121, Tmem125, Tmem176a, Tmem208, Tmem217, Tmem219, Tmem38b, Tmem40, Tmprss11d, Tnfrsf17, Trh, Trib3, Trim50, Ttll3, Txnrd2,
Ube2l6, Ube2t, Ucp2, Uhrf1, Ung, Upp2, Vash2, Vwa1, Wdpcp, Wdsub1, Zbtb48, Zcrb1, Zdhhc11, Zfp341, Zfp42, Zfp593, Zfp672, Zkscan17, ZNF226, ZNF334, ZNF705A, Zscan10, Zswim3, Zxdc

Down-regulated or lower (479):
2510039O18Rik, Aard, Aars1, Abi1, Acadm, Aco2, Acta2, Adam15, Adgrg4, Adrm1, Agbl4, Aggf1, Akap8l, Aknad1, Ank, Ankrd52, Appl1, Arhgef3, Arl6ip4, Arpc4, Asb13, Atp13a3, Atp5f1c, Atp6v0a1, Atp6v1a,
Atp6v1d, Atxn2l, Bag5, Bbx, Bin3, Bltp3b, Bmal1, Bnip3, Brms1l, Bsdc1, C11ORF87, C11ORF95, C15ORF59, C17ORF62, C3ORF17, C3ORF67, C4ORF36, C4ORF46, C4ORF50, C5ORF34, C6ORF106, C9ORF3, C9ORF40, Cab39, Cacnb2,
Cadm3, Cadm4, Calr, Camk2d, Caprin1, Caskin1, Ccar1, Ccdc159, Ccdc66, Ccdc92, Ccnt2, Cct3, Cct5, Cct7, Cd34, Cdc16, Cdh22, Cdk16, Chm, Chn1, Cibar1, Ckap5, Clint1, Clpp, Clstn2,
Cltc, Cmas, Cntnap2, Cog6, Col27a1, Col5a3, Commd7, Cops3, Cops5, Coro2b, Cox5a, Cox7b, Coxfa4, Crkl, Ctdp1, Ctla4, Cttnbp2nl, Cxxc1, Cyrib, Cyth3, D5Ertd579e, Dalrd3, Dand5, Dars2, Dcaf8,
Dcps, Dctn3, Ddit3, Des, Dhx36, Dido1, Dlat, Dmac2l, Dnaja2, Dnajb14, Dnajc18, Dnajc27, Dnase1l1, Dnm1, Dock9, Drc7, Dstn, Dync1h1, Dync1li2, Dyrk1a, Ebag9, Efcab6, Eftud2, Ehd2, Ehd3,
Ehmt1, Eif1ax, Eif2s2, Eif4a2, Eif4e2, Elac2, Elp1, Enpp5, Etfb, Exoc1, Exoc4, Faah, Fam168b, Fam193a, Fam53c, Fam8a1, Fastkd1, Fbxl17, Fbxo11, Fibcd1, Fkbp4, Flywch2, Fmo4, Fsip2, Fxr1,
Fyttd1, Gadd45a, Gak, Gatad2b, Gbf1, Gcn1, Gfod1, Gga3, Ggnbp2, Cycs, Golga1, Gpatch8, Gpr158, Gprasp1, Grb14, Grsf1, Gspt1, Gstz1, Gtf2a1, H1f0, Hacd4, Hdhd2, Herc3, Hgsnat, Hmbs,
Hnrnpf, Hnrnpul2, Hs6st3, Hsd11b1, Hsp90aa1, Hsp90ab1, Hspbp1, Hspe1, Ifngr1, Igf2r, Il36a, Immt, Ina, Ing3, Inhbb, Inpp4a, Insl6, Ints11, Iqsec1, Irs2, Itch, Jrkl, Kars1, Katnb1, Kcnq2,
Kctd3, KIAA1614, Kif11, Kif2a, Kif3c, Kif5c, Kifap3, Klhdc3, Klhl11, Klhl17, Klhl4, Klhl9, Kpna1, Kptn, Krt222, Ksr1, Lama3, Larp4, Dld, Lmf1, Lnpep, Lrrc4, Lrrc52, Lrrc59, Lrrcc1,
Lrrn3, Maea, Mapk1, Mapk13, Mapk1ip1l, Mapk8, Mark1, Pcm1, Mbd2, Med12l, Med24, Megf9, Mfsd12, Mgat3, Mgat5b, Miga1, Miip, Mlx, Mrfap1, Mrpl17, Mrpl45, Mthfd2l, Mthfsd, Mtmr7, Mtor,
Mtrex, Mybbp1a, Myd88, Myef2, Myh10, Myo18a, Nae1, Napb, Napg, Nars1, Nat8l, Nav1, Ncapg, Ncbp2, Ncor2, Ndufs8, Nek1, Nek4, Neu1, Nfe2l1, Nmnat2, Npat, Npvf, Nr1d2, Nrk,
Nsd3, Ntf5, Ntng2, Nup153, Nup93, Oit3, Ola1, Opcml, Orai2, Osgepl1, P2rx4, Pabpc5, Pacs1, Palm3, Pank4, Pcdh10, Pcdhgc4, Pcgf3, Pcnx2, Pdap1, Pdha1, Pdhb, Pdhx, Peg3, Pex16,
Pfn1, Pgam1, Pgk1, Phb2, Phkb, Pias3, Pip4k2b, Pip4p1, Plaa, Plcxd2, Plekha5, Plekhm2, Plxna3, Plxnb3, Pmm1, Pmpca, Ppib, Ppil1, Ppp2r1a, Ppp4r4, Prep, Psmc1, Psmc2, Psmc3, Psme3,
Ptgfrn, Pygo1, Qrich1, Rab11fip5, Rab1a, Rabep1, Rabgap1, Rad23b, Ralgapa1, Ralgapa2, Ralgapb, Raph1, Rbfox2, Rbm15b, Rbm5, Rbm7, Rcbtb1, Reps2, Rhobtb2, Rhot1, Rictor, Rims1, Ring1, Rnf103, Rnf145,
Rnf6, Rnmt, Rpgrip1, Rpl4, Rpp14, Rps2, Rps6, Rrm1, Rtf1, Rufy1, Rusc2, Ruvbl1, Rwdd1, S1pr1, Sae1, Sbno1, Scnm1, Sdcbp, Septin5, Serac1, Sgip1, Sgpl1, Shisal2b, Shroom2, Sik3,
Skic8, Slc12a5, Slc25a3, Slc35e3, Slc75a1, Slc7a8, Smarcc2, Smchd1, Smg1, Smndc1, Snapc3, Snapc4, Snn, Snph, Snx10, Snx27, Snx29, Snx32, Acat2, Sowahb, Spire1, Srpk2, St3gal5, Stk25, Stox2,
Strap, Strbp, Stx7, Stxbp5l, Sucla2, Suclg1, Sult4a1, Sv2b, Sybu, Syce3, Tardbp, Tax1bp1, Tbc1d19, Tbc1d7, Tcf25, Tesk1, Tet2, Thy1, Tial1, Timm13, Tle5, Tlk1, Tlnrd1, TMEM110-MUSTN1, Tmem150c,
Tmem184c, Tmem25, Tmem50b, Tmt1a, Tmx4, Tom1l2, Tomm22, Tpi1, Trak1, Trim3, Trim8, Ttc19, Tubb2b, Txn1, Tyw2, Ube4b, Ubp1, Ugcg, Unc80, Upf3a, Urgcp, Usp22, Vapb, Vax2, Vps13b,
Vps25, Vps26c, Vps52, Wbp2, Wdr33, Wdtc1, Yif1a, Yipf1, Ypel4, Ywhah, Ywhaq, Ywhaz, Zbtb16, Zbtb4, Zc3h7b, Zdhhc5, Zfc3h1, Zfp2, Zfp346, Zfp382, Zfp462, Zfp609, Zfp652, Zfp830, Zfp91,
Zkscan6, Zmat3, Znhit6, Zup1

Gene set: Supraoptic nucleus
